# regulation of release of cytochrome c from mitochondria

Organism: Canis lupus familiaris
Source: Gene Ontology annotations
Aspect: biological process
Evidence codes: IBA biological aspect of ancestor; IEA electronic annotation

Any process that modulates the rate, frequency or extent of release of cytochrome c from mitochondria, the process in which cytochrome c is enabled to move from the mitochondrial intermembrane space into the cytosol, which is an early step in apoptosis and leads to caspase activation.

Genes annotated directly (1):
- PLSCR3 (phospholipid scramblase 3): involved in, IBA; IEA

Further genes annotated to more specific terms (20):
PRKN MLLT11 GPX1 PINK1 BNIP3 GHITM PPIF A0A8I3QT53 PARL BID BBC3 PSMD10 PRELID1 FAM162A HGF MMP9 IGF1 HSF4 PMAIP1 PYCARD

Identifier: GO:0090199
Parent terms: is a regulation of mitochondrion organization
Regulates: regulates release of cytochrome c from mitochondria
Child terms with annotated genes: positive regulation of release of cytochrome c from mitochondria (10); negative regulation of release of cytochrome c from mitochondria (10)
